Organism: Homo sapiens
Source: Probes & Drugs

Targets (4):
- FBXO3 (F-box protein 3): biochemical pActivity 4.75
- HPGD (15-hydroxyprostaglandin dehydrogenase): biochemical pActivity 4.65
- PTPN11 (protein tyrosine phosphatase non-receptor type 11): biochemical pActivity 6.4
- RORC (RAR related orphan receptor C): biochemical pActivity 4.65

Compound: PD231360
